# N-(4-methoxybenzyl)-N'-(5-nitro-1,3-thiazol-2-yl)urea

Organism: Homo sapiens
Source: Harmonizome dataset CTD Gene-Chemical Interactions
Set type: chemical
Association: gene-chemical associations by manual literature curation
Measurement: association by literature curation

Genes (13):
- MAPT (microtubule associated protein tau)
- CCNE1 (cyclin E1)
- CDK4 (cyclin dependent kinase 4)
- GRIA1 (glutamate ionotropic receptor AMPA type subunit 1)
- CASP9 (caspase 9)
- BAX (BCL2 associated X, apoptosis regulator)
- ATF3 (activating transcription factor 3)
- CDK2 (cyclin dependent kinase 2)
- CASP3 (caspase 3)
- GSK3B (glycogen synthase kinase 3 beta)
- CCND1 (cyclin D1)
- GRIA2 (glutamate ionotropic receptor AMPA type subunit 2)
- CCNB1 (cyclin B1)

Link: http://ctdbase.org/detail.go?type=chem&acc=C479831
